Charcot-Marie-Tooth disease type 4G
Xenopus laevis, Alliance of Genome Resources disease annotations

A Charcot-Marie-Tooth disease type 4 that has material basis in homozygous mutation in the HK1 gene on chromosome 10q22.

Identifier: DOID:0110196
Synonyms: Charcot-Marie-Tooth disease, autosomal recessive, type 4G; Charcot-Marie-Tooth disease, demyelinating, type 4G; Charcot-Marie-Tooth neuropathy type 4G; CMT4G; hereditary motor and sensory neuropathy Russe type; HMSNR
Parent terms: is a Charcot-Marie-Tooth disease type 4; is a autosomal recessive disease
Evidence codes: IEA electronic annotation

Associated genes (2):
- hk1.L (hexokinase 1 L homeolog): implicated via orthology, IEA based on HK1 (Hsa)
- hk1.S (hexokinase 1 S homeolog): implicated via orthology, IEA based on HK1 (Hsa)
